# Rough Bone Trabeculation

Organism: Homo sapiens
Source: Harmonizome dataset DisGeNET Gene-Disease Associations
Set type: disease
Association: gene-disease associations curated from genetic association studies
Measurement: genetic association by data aggregation from genome-wide association and other genetic association studies

Genes (18):
AMER1 CTC1 DKC1 NHP2 NOP10 NOTCH2 PARN PORCN RTEL1 SLC29A3 TERT TINF2 TNFRSF11A TNFRSF11B TRPV4 USB1 VDR WRAP53

Link: https://www.disgenet.org/browser/0/1/0/C4020958
